# brachydactyly type A1

Organism: Rattus norvegicus
Source: Alliance of Genome Resources disease annotations
Evidence codes: IEA electronic annotation

A brachydactyly characterized by rudimentary or fused middle phalanges of all the digits and shortened proximal phalanges of the thumbs and big toes.

Associated genes (2):
- Gdf5 (growth differentiation factor 5): implicated via orthology, IEA based on GDF5 (Hsa)
- Ihh (Indian hedgehog signaling molecule): implicated via orthology, IEA based on IHH (Hsa), Ihh (Mmu)

Further genes annotated to more specific terms (1):
Bmpr1b

Identifier: DOID:0110964
Synonyms: BDA1; Farabee-Type Brachydactyly; SHORT STATURE WITH NONSPECIFIC SKELETAL ABNORMALITIES 2; SNSK2
Parent terms: is a brachydactyly; is a autosomal dominant disease; is a Short stature with nonspecific skeletal abnormalities
Child terms with annotated genes: brachydactyly type A1C (1); brachydactyly type A1D (1)
